Organism: Rattus norvegicus
Source: miEAA, GO Annotations indirect mature

microRNAs (1):
rno-miR-21-5p

microRNA set: positive regulation of blood-brain barrier permeability (GO:1905605)
